# optic nerve disease

Organism: Danio rerio
Source: Alliance of Genome Resources disease annotations
Evidence codes: IEA electronic annotation

A cranial nerve disease that is located in the optic nerve.

Associated genes (70):
- aco2 (aconitase 2, mitochondrial): implicated via orthology, IEA based on ACO1 (Sce)
- adnpb (activity dependent neuroprotector homeobox b): implicated via orthology, IEA based on Adnp (Rno)
- amigo3 (adhesion molecule with Ig like domain 3): marker via orthology, IEA based on Amigo3 (Rno)
- aqp9a (aquaporin 9a): marker via orthology, IEA based on Aqp9 (Rno)
- aqp9b (aquaporin 9b): marker via orthology, IEA based on Aqp9 (Rno)
- baxa (BCL2 associated X, apoptosis regulator a): marker via orthology, IEA based on Bax (Rno)
- bcl2a (BCL2 apoptosis regulator a): marker via orthology, IEA based on Bcl2 (Rno)
- bdnf (brain derived neurotrophic factor): implicated via orthology, IEA based on BDNF (Hsa) | marker via orthology, IEA based on Bdnf (Rno)
- c3a.1 (complement C3a, tandem duplicate 1): marker via orthology, IEA based on C3 (Rno)
- c3a.2 (complement C3a, tandem duplicate 2): marker via orthology, IEA based on C3 (Rno)
- c3a.4 (complement C3a, tandem duplicate 4): marker via orthology, IEA based on C3 (Rno)
- cdk2 (cyclin dependent kinase 2): marker via orthology, IEA based on Cdk2 (Rno)
- cfl1 (cofilin 1): implicated via orthology, IEA based on Cfl1 (Rno)
- clu (clusterin): marker via orthology, IEA based on Clu (Rno)
- csf1ra (colony stimulating factor 1 receptor, a): marker via orthology, IEA based on Csf1r (Rno)
- csf1rb (colony stimulating factor 1 receptor, b): marker via orthology, IEA based on Csf1r (Rno)
- csf3a (colony stimulating factor 3 (granulocyte) a): implicated via orthology, IEA based on CSF3 (Hsa)
- csf3b (colony stimulating factor 3 (granulocyte) b): implicated via orthology, IEA based on CSF3 (Hsa)
- ctsba (cathepsin Ba): marker via orthology, IEA based on Ctsb (Rno)
- ctsbb (cathepsin Bb): marker via orthology, IEA based on Ctsb (Rno)
- edn1 (endothelin 1): implicated via orthology, IEA based on EDN1 (Hsa) | marker via orthology, IEA based on Edn1 (Rno)
- ednraa (endothelin receptor type Aa): marker via orthology, IEA based on Ednra (Rno)
- ednrab (endothelin receptor type Ab): marker via orthology, IEA based on Ednra (Rno)
- ednrba (endothelin receptor type Ba): marker via orthology, IEA based on Ednrb (Rno)
- ednrbb (endothelin receptor type Bb): marker via orthology, IEA based on Ednrb (Rno)
- ep300a (EP300 lysine acetyltransferase a): implicated via orthology, IEA based on EP300 (Hsa) | marker via orthology, IEA based on Ep300 (Rno)
- ep300b (EP300 lysine acetyltransferase b): marker via orthology, IEA based on Ep300 (Rno) | implicated via orthology, IEA based on EP300 (Hsa)
- fgf2 (fibroblast growth factor 2): implicated via orthology, IEA based on FGF2 (Hsa)
- fto (FTO alpha-ketoglutarate dependent dioxygenase): marker via orthology, IEA based on Fto (Rno)
- gdnfa (glial cell derived neurotrophic factor a): marker via orthology, IEA based on Gdnf (Rno)
- gdnfb (glial cell derived neurotrophic factor b): marker via orthology, IEA based on Gdnf (Rno)
- gfra1a (gdnf family receptor alpha 1a): marker via orthology, IEA based on Gfra1 (Rno)
- gfra1b (gdnf family receptor alpha 1b): marker via orthology, IEA based on Gfra1 (Rno)
- gfra2b (GDNF family receptor alpha 2b): marker via orthology, IEA based on Gfra2 (Rno)
- hgfa (hepatocyte growth factor a): implicated via orthology, IEA based on HGF (Hsa)
- hgfb (hepatocyte growth factor b): implicated via orthology, IEA based on HGF (Hsa)
- igf1ra (insulin like growth factor 1a receptor): implicated via orthology, IEA based on Igf1r (Rno)
- igf1rb (insulin like growth factor 1b receptor): implicated via orthology, IEA based on Igf1r (Rno)
- jun (Jun proto-oncogene, AP-1 transcription factor subunit): marker via orthology, IEA based on Jun (Rno)
- knstrn (kinetochore localized astrin (SPAG5) binding protein): implicated via orthology, IEA based on KNSTRN (Hsa)
- myrf (myelin regulatory factor): marker via orthology, IEA based on Myrf (Rno)
- nampt4.1 (nicotinamide phosphoribosyltransferase 4, tandem duplicate 1): implicated via orthology, IEA based on Nampt (Rno)
- nbas (NBAS subunit of NRZ tethering complex): implicated via orthology, IEA based on NBAS (Hsa)
- nefmb (neurofilament medium chain b): marker via orthology, IEA based on Nefm (Rno)
- neo1a (neogenin 1a): marker via orthology, IEA based on Neo1 (Rno)
- neo1b (neogenin 1b): marker via orthology, IEA based on Neo1 (Rno)
- ngfa (nerve growth factor a (beta polypeptide)): marker via orthology, IEA based on Ngf (Rno)
- ngfb (nerve growth factor b (beta polypeptide)): marker via orthology, IEA based on Ngf (Rno)
- ngfrb (nerve growth factor receptor b): implicated via orthology, IEA based on Ngfr (Rno)
- ntrk2a (neurotrophic tyrosine kinase, receptor, type 2a): implicated via orthology, IEA based on Ntrk2 (Rno)
- pawr (PRKC, apoptosis, WT1, regulator): marker via orthology, IEA based on Pawr (Rno)
- pax6a (paired box 6a): marker via orthology, IEA based on Pax6 (Rno)
- pax6b (paired box 6b): marker via orthology, IEA based on Pax6 (Rno)
- pdgfba (platelet derived growth factor subunit Ba): marker via orthology, IEA based on Pdgfb (Rno)
- pdgfbb (platelet derived growth factor subunit Bb): marker via orthology, IEA based on Pdgfb (Rno)
- pecam1b (platelet and endothelial cell adhesion molecule 1b): marker via orthology, IEA based on Pecam1 (Rno)
- pik3cd (phosphatidylinositol-4,5-bisphosphate 3-kinase, catalytic subunit delta): implicated via orthology, IEA based on PIK3CD (Hsa)
- plaua (plasminogen activator, urokinase a): marker via orthology, IEA based on Plau (Rno)
- plaub (plasminogen activator, urokinase b): marker via orthology, IEA based on Plau (Rno)
- ptpn5 (protein tyrosine phosphatase non-receptor type 5): marker via orthology, IEA based on Ptpn5 (Rno)
- rhoaa (ras homolog gene family, member Aa): marker via orthology, IEA based on Rhoa (Rno)
- rhoab (ras homolog gene family, member Ab): marker via orthology, IEA based on Rhoa (Rno)
- rhoac (ras homolog gene family, member Ac): marker via orthology, IEA based on Rhoa (Rno)
- rhoca (ras homolog family member Ca): marker via orthology, IEA based on Rhoa (Rno)
- rhocb (ras homolog family member Cb): marker via orthology, IEA based on Rhoa (Rno)
- snw1 (SNW domain containing 1): marker via orthology, IEA based on Snw1 (Rno)
- tnfrsf1a (tumor necrosis factor receptor superfamily, member 1a): marker via orthology, IEA based on Tnfrsf1a (Rno)
- tradd (tnfrsf1a-associated via death domain): marker via orthology, IEA based on Tradd (Rno)
- ybx1 (Y box binding protein 1): marker via orthology, IEA based on Ybx3 (Rno)
- zgc:153993 (zgc:153993): marker via orthology, IEA based on Bax (Rno)

Further genes annotated to more specific terms (163):
prpsap2, mhc2dab, kif1ca, timm8b, mief1, nphp4, efemp1, mt-nd6, itgb3a, crp4, prps1b, slc44a1b, yme1l1b, opa1, ace, tnfb, apoea, gstt1b, nf1b, prpsap1, wfs1a, crp5, wfs1b, ccr2, sacs,
mt-nd3, tbc1d20, apoa4b.3, mt-atp6, afg3l2, slc1a3b, rab18b, hif1aa, vegfab, rab3gap1, nkx6-2, rdh12, ccl38.6, ly97.2, sod1, mhc2dcb, mecr, nr2f1a, znhit3, parlb, kdr, borcs8, chia.4, mars2, il21,
ntd5, nefla, rtn4ip1, timm8a, snf8, mhc2dbb, mt-nd4l, slc44a1a, coq4, cep290, sod2, opa3, optn, wdr19, parla, apoa4b.2, itgb3b, hif1ab, mhc2d8.45b1, apoa4a, gstm.2, crp7, flt1, ift54, slc1a3a,
serpinf1, cd59a, chia.2, rab3gap2, tlr4ba, sdccag8, caska, nf1a, tmem218, cisd2, fdx2, mtpap, epoa, aqp4, antxr1c, rpgrip1, vamp1b, vegfaa, timm13, gstt1a, f5, rbmx, becn1, ephx1, crp3,
cav1, sdha, prps1a, slc1a1, mt-nd2, dnm1l, cav2, ccl38.1, chia.3, chia.1, polg2, caskb, prickle3, apoa4b.1, tbce, apcs, klc2, chp1, mfrp, antxr1d, tnfa, antxr1b, mmp9, mhc2dgb, nr2f1b,
epob, ly97.3, mcat, si:ch211-226m16.2, crp6, cat, vamp1a, rpl24, tmem126a, tp53, igf1, fdxr, il6, mt-nd5, ephx5, tuba8l2, ssbp1, adrb1, iqcb1, mt-nd4, ankfy1, tbk1, nphp1, myoc, mt-nd1,
sec31b, sec31a, neflb, chia.5, rab18a, hspd1, antxr1a, yme1l1a, s100b, gstm.1, apoeb, mthfr, ccr11.1

Identifier: DOID:1891
Synonyms: cranial nerve II diseases; cranial nerve II disorder; disorder of the second nerve; Neural Optical Lesion; neural-optical lesions; Optic Disk Disorder
Parent terms: is a eye disease; is a cranial nerve disease
Child terms with annotated genes: bilateral optic nerve hypoplasia (2); anterior ischemic optic neuropathy (15); optic neuritis (43); low tension glaucoma (25); optic disk drusen (2); optic nerve neoplasm (2); optic atrophy (92)
